Phenotype: trachea occlusion
Species: Mus musculus
Database: Mouse Genome Informatics, Mammalian Phenotype annotations of single-gene genotypes
Description: any impediment or blockage of the tube descending from the larynx and branching into the right and left main bronchi
Identifier: MP:0013497
Synonyms: tracheal occlusion; windpipe occlusion
Parent terms: is a abnormal trachea morphology

Genes whose perturbation gives this phenotype (2):
- Hoxa5 (homeobox A5): Hoxa5<tm1Rob>/Hoxa5<tm1Rob> PMID:9441679
- Pbx1 (pre B cell leukemia homeobox 1): Pbx1<em1Dunw>/Pbx1<em1Dunw> PMID:31625560
